Organism: Mus musculus
Source: MSigDB 2026.2.Mm, GO biological process

Members (19):
- Arln (allregulin)
- Cnn3 (calponin 3, acidic)
- Erln (endoregulin)
- Fxyd2 (FXYD domain-containing ion transport regulator 2)
- Ltf (lactotransferrin)
- Mrln (myoregulin)
- Oxa1l (oxidase assembly 1-like)
- Pln (phospholamban)
- Pxk (PX domain containing serine/threonine kinase)
- Rgn (regucalcin)
- Sln (sarcolipin)
- Tlr9 (toll-like receptor 9)
- Tnnc1 (troponin C, cardiac/slow skeletal)
- Tnni3 (troponin I, cardiac 3)
- Tnnt2 (troponin T2, cardiac)
- Tsc1 (TSC complex subunit 1)
- Ublcp1 (ubiquitin-like domain containing CTD phosphatase 1)
- Vcpkmt (valosin containing protein lysine (K) methyltransferase)
- Zfas1 (zinc finger, NFX1-type containing 1, antisense RNA 1)

Gene list: GOBP_NEGATIVE_REGULATION_OF_ATP_DEPENDENT_ACTIVITY
negative regulation of ATP-dependent activity
Exact source: GO:0032780
